Mus saxicola: curated Gene Ontology annotations
Source: UniProt-GOA
Evidence codes: ISS sequence or structural similarity

peroxisome (cellular component, GO:0005777)
- Nudt19 (Acyl-coenzyme A diphosphatase NUDT19): located in, ISS

butyryl-CoA catabolic process (biological process, GO:0044580)
- Nudt19: involved in, ISS

coenzyme A catabolic process (biological process, GO:0015938)
- Nudt19: involved in, ISS

malonyl-CoA catabolic process (biological process, GO:2001294)
- Nudt19: involved in, ISS

medium-chain fatty-acyl-CoA catabolic process (biological process, GO:0036114)
- Nudt19: involved in, ISS

polyamine biosynthetic process (biological process, GO:0006596)
- Sat1 (Diamine acetyltransferase 1): involved in, ISS

propionyl-CoA metabolic process (biological process, GO:1902858)
- Nudt19: involved in, ISS

succinyl-CoA catabolic process (biological process, GO:1901289)
- Nudt19: involved in, ISS

N-acetyltransferase activity (molecular function, GO:0008080)
- Sat1: enables, ISS

coenzyme A diphosphatase activity (molecular function, GO:0010945)
- Nudt19: enables, ISS

diamine N-acetyltransferase activity (molecular function, GO:0004145)
- Sat1: enables, ISS

magnesium ion binding (molecular function, GO:0000287)
- Nudt19: enables, ISS
